Organism: Mus musculus
Source: Alliance of Genome Resources disease annotations
Evidence codes: IEA electronic annotation

Associated genes (1):
- Rbpj (recombination signal binding protein for immunoglobulin kappa J region): implicated via orthology, IEA based on RBPJ (Hsa)

Disease: Adams-Oliver syndrome 3
An Adams-Oliver syndrome that has material basis in heterozygous mutation in the RBPJ gene on chromosome 4p15.2.
Identifier: DOID:0061179
Synonyms: AOS3; RBPJ-related condition
Parent terms: is a autosomal dominant disease; is a Adams-Oliver syndrome
